CETIRIZINE
Homo sapiens, Probes & Drugs

Targets (10):
- SLC6A4 (solute carrier family 6 member 4): biochemical pActivity 5.03
- DRD3 (dopamine receptor D3): biochemical pActivity 4.8
- KCNH2 (potassium voltage-gated channel subfamily H member 2): biochemical pActivity 4.51; cellular pActivity 4.52
- SLC6A2 (solute carrier family 6 member 2): biochemical pActivity 4.57
- SLC6A3 (solute carrier family 6 member 3): biochemical pActivity 5.04
- HTR2B (5-hydroxytryptamine receptor 2B): biochemical pActivity 5.05
- HRH1 (histamine receptor H1): inverse agonist, antagonist; biochemical pActivity 8.2; cellular pActivity 7.4; drug target
- HTR2A (5-hydroxytryptamine receptor 2A): biochemical pActivity 5.67
- HRH2 (histamine receptor H2): biochemical pActivity 5.73
- TEK (TEK receptor tyrosine kinase): biochemical pActivity 4.05
